Organism: Schizosaccharomyces pombe
Source: Gene Ontology annotations
Aspect: biological process
Evidence codes: IBA biological aspect of ancestor; IEA electronic annotation; IMP mutant phenotype; ISO sequence orthology

Genes annotated directly (8):
- skp1 (SCF ubiquitin ligase complex subunit Skp1): involved in, IMP PMID:11163211
- pam1 (proteasome core particle subunit beta 6): involved in, IEA; IBA
- ysp2 (peptidase family M17 cytoplasmic leucyl aminopeptidase yspII (LAP yspII)): involved in, ISO
- ssa1 (heat shock protein Ssa1): involved in, IMP PMID:26152728
- gsk31 (serine/threonine protein kinase Gsk31): involved in, ISO
- hsp104 (heat shock protein Hsp104): involved in, IMP PMID:26152728
- sxa2 (serine carboxypeptidase Sxa2): involved in, IMP PMID:10792724
- lap2 (aminopeptidase Lap2): involved in, ISO

Genes annotated directly: involved in, IEA (17):
pre4, pre9, pts1, pre6, yta12, pre5, scl1, pre1, pre10, pre3, ubr11, pre8, pup3, lon1, pup2, pup1, rpn6

Genes annotated directly: involved in, IBA (7):
cps1 cym1 gid10 gid4 iph1 nta1 uch1

Further genes annotated to more specific terms (204):
ubc8, ubx4, elc1, did2, pof9, gid2, SPOM_SPAC1071.09C, scj1, lub1, gid5, psi1, htr11, rhp7, apc2, slp1, ubi5, yme1, cdt2, ubi3, apc13, ubp6, pca1, htr12, san1, apc11,
sst6, ufd2, dbl4, def1, mot2, SPOM_SPAC9E9.04, tre1, sfp47, pdi5, bop1, pof3, rpn9, pub3, ate1, SPOM_SPAC2F3.16, vps28, rpn11, pof12, hul5, bag102, srw1, pop2, hrd302, mas5, csn3,
hrd1, rpn3, ubr1, fbh1, SPOM_SPBP4H10.19C, der1, nuc2, rpn2, cdc48, gid8, bsd1, rpn1301, ubi4, dss1, pof13, hcn1, bip1, dbl5, SPOM_SPBC1E8.02, ned8, pub2, ptr1, npl4, itt1, rpn8,
cut23, pub1, mub1, ubc6, rpn502, mts4, ubi2, yos9, otu1, pof11, mns1, glm1, ear1, vms1, ubc15, ckn1, rpn501, sst2, afg1, rpn1302, hse1, apc15, SPOM_SPAC1687.17C, rpn10, gid1,
rfp1, apc5, new13, ubc4, cut4, rpt4, dsc5, rpt6, ubx2, psp3, ubi1, sst4, dot2, hrd3, did4, cul3, pib1, rfp2, ubp2, mnl1, nnk1, vps4, cut20, mgr3, rnf170,
ubc1, pof1, snt2, ubp14, gid9, rqc1, rpn7, pof2, fub1, mpe1, mfr1, btb3, txl1, slx8, pof5, SPOM_SPCC1739.01, fzr3, rqc2, ypf1, ecm29, ngl1, rpt3, gid7, sdd3, cnx1,
apc10, fzr2, pof7, pof14, dsc3, ist1, dsk2, cut8, rpt1, SPOM_SPAC12B10.01C, rpt5, ufd1, mdl1, mud1, SPOM_SPAC4G9.19, doa10, cue1, cut9, uba1, vps20, fub2, ubc7, dsc1, fes1, pof10,
ipa1, vps25, ubp3, vps36, apc14, ddb1, cps3, rpn12, cul4, pdi4, rnf10, rhp6, rpt2, rbx1, rkr1, cpy1, uch2, cul1, otu2, ubc11, vps24, oma1, ubc14, ubx3, vps32,
pop1, bro1, rqt4, rhp23

GO term: protein catabolic process
The chemical reactions and pathways resulting in the breakdown of a protein by the destruction of the native, active configuration, with or without the hydrolysis of peptide bonds.
Identifier: GO:0030163
Synonyms: cellular protein breakdown; cellular protein catabolic process; cellular protein catabolism; cellular protein degradation; protein breakdown; protein catabolism
Parent terms: is a macromolecule catabolic process; is a protein metabolic process
Child terms with annotated genes: protein quality control for misfolded or incompletely synthesized proteins (22); glycoprotein catabolic process (2); protein catabolic process in the vacuole (3); proteasomal protein catabolic process (162); modification-dependent protein catabolic process (184); mitochondrial protein catabolic process (3); histone catabolic process (2)
